microRNA set: GO2000344 positive regulation of acrosome reaction
Species: Homo sapiens
Database: miEAA, miRWalk GO mature

microRNAs (3):
- hsa-miR-423-5p
- hsa-miR-7-5p
- hsa-miR-30c-5p
